monoterpenoid metabolic process
Macaca mulatta, Gene Ontology annotations

The chemical reactions and pathways involving monoterpenoid compounds, terpenoids having a C10 skeleton.

Identifier: GO:0016098
Synonyms: monoterpenoid metabolism
Parent terms: is a terpenoid metabolic process
Aspect: biological process
Evidence codes: IEA electronic annotation

Genes annotated directly (2):
- CYP1A2 (cytochrome P450 family 1 subfamily A member 2): involved in, IEA
- CYP2C18 (cytochrome P450 family 2 subfamily C member 18): involved in, IEA
